Disease: diverticulitis
Species: Caenorhabditis elegans
Database: Alliance of Genome Resources disease annotations
Description: An intestinal disease characterized by the formation and inflammation of diverticula within the bowel wall.
Identifier: DOID:7475
Synonyms: diverticulitides
Parent terms: is a gastroenteritis; is a intestinal disease; is a Intraabdominal Infections
Evidence codes: IEA electronic annotation

Associated genes (1):
- mod-5 (Transporter): marker via orthology, IEA based on SLC6A4 (Hsa)
